Organism: Homo sapiens
Source: Probes & Drugs

Targets (4):
- MEN1 (menin 1): biochemical pActivity 5.35
- MAPK1 (mitogen-activated protein kinase 1): biochemical pActivity 5.2
- FBXO3 (F-box protein 3): biochemical pActivity 4.65
- KMT2A (lysine methyltransferase 2A): biochemical pActivity 5.35

Compound: BENZOTRIPT
